Gene set: abnormal mast cell morphology
Species: Mus musculus (genes given as human orthologs)
Database: Harmonizome dataset MPO Gene-Phenotype Associations
Description: any structural anomaly of a cell that is found in almost all tissues, containing numerous basophilic granules and capable of releasing large amounts of histamine and heparin upon activation (Mammalian Phenotype Ontology, MP_0000359)
Link: http://www.informatics.jax.org/searches/Phat.cgi?id=MP:0000359
Set type: phenotype
Association: gene-phenotype associations from phenotyping studies of knockout mice
Measurement: association by various assays depending on phenotype

Genes (37):
SELE CPA3 CD44 RABGEF1 HDC MITF C3 FBN1 IL9 LYN PTGDS MAP3K14 PLA2G3 GAB2 KIT SPRED1 PLA2G4A SELP KITLG IL5 LYST CCR1 DSG3 IL3 WAS
SRGN STAT6 NFATC2IP AGR2 ITGB7 STAT5A TPSAB1 CHST15 TBXT NDST2 PTGDR SHARPIN
